negative regulation of phosphoprotein phosphatase activity (GO:0032515)
Rattus norvegicus, miEAA, GO Annotations indirect mature

microRNAs (2):
- rno-miR-378a-3p
- rno-miR-378a-5p
